microRNA set: positive regulation of reactive oxygen species biosynthetic process (GO:1903428)
Species: Homo sapiens
Database: miEAA, GO Annotations indirect mature

microRNAs (226):
hsa-let-7a-5p hsa-let-7b-5p hsa-let-7c-5p hsa-let-7d-5p hsa-let-7e-5p hsa-let-7f-5p hsa-let-7g-5p hsa-let-7i-5p hsa-miR-1-3p hsa-miR-106a-5p hsa-miR-106b-5p hsa-miR-122-3p hsa-miR-1224-3p hsa-miR-124-3p hsa-miR-1245a hsa-miR-1249-3p hsa-miR-1249-5p hsa-miR-1252-5p hsa-miR-128-3p hsa-miR-1281 hsa-miR-1288-5p hsa-miR-129-5p hsa-miR-1294 hsa-miR-1297 hsa-miR-1304-3p
hsa-miR-1307-3p hsa-miR-130a-5p hsa-miR-130b-3p hsa-miR-134-5p hsa-miR-1468-3p hsa-miR-146a-5p hsa-miR-146b-5p hsa-miR-149-3p hsa-miR-153-5p hsa-miR-155-5p hsa-miR-15b-5p hsa-miR-17-5p hsa-miR-181b-2-3p hsa-miR-181b-3p hsa-miR-183-5p hsa-miR-1915-3p hsa-miR-192-5p hsa-miR-193b-5p hsa-miR-202-3p hsa-miR-20a-5p hsa-miR-20b-5p hsa-miR-21-5p hsa-miR-215-5p hsa-miR-2276-3p hsa-miR-23a-3p
hsa-miR-23b-3p hsa-miR-23c hsa-miR-2681-5p hsa-miR-26a-5p hsa-miR-26b-5p hsa-miR-31-5p hsa-miR-3116 hsa-miR-3126-5p hsa-miR-3148 hsa-miR-3170 hsa-miR-3179 hsa-miR-3185 hsa-miR-3187-3p hsa-miR-3190-5p hsa-miR-3194-5p hsa-miR-3202 hsa-miR-320a-3p hsa-miR-335-5p hsa-miR-342-5p hsa-miR-3609 hsa-miR-3611 hsa-miR-3658 hsa-miR-3663-5p hsa-miR-3672 hsa-miR-3674
hsa-miR-378a-5p hsa-miR-383-5p hsa-miR-3908 hsa-miR-3942-5p hsa-miR-411-5p hsa-miR-425-3p hsa-miR-4279 hsa-miR-4284 hsa-miR-4311 hsa-miR-4420 hsa-miR-4438 hsa-miR-4452 hsa-miR-4458 hsa-miR-4465 hsa-miR-4476 hsa-miR-448 hsa-miR-4485-5p hsa-miR-4495 hsa-miR-4496 hsa-miR-4500 hsa-miR-4524a-3p hsa-miR-4529-5p hsa-miR-455-5p hsa-miR-4638-5p hsa-miR-4651
hsa-miR-4659a-3p hsa-miR-4659b-3p hsa-miR-4664-5p hsa-miR-4676-5p hsa-miR-4680-3p hsa-miR-4694-3p hsa-miR-4698 hsa-miR-4703-3p hsa-miR-4703-5p hsa-miR-4710 hsa-miR-4717-3p hsa-miR-4726-3p hsa-miR-4728-5p hsa-miR-4738-3p hsa-miR-4742-3p hsa-miR-4755-3p hsa-miR-4766-3p hsa-miR-4796-3p hsa-miR-4797-5p hsa-miR-4802-3p hsa-miR-5007-5p hsa-miR-501-5p hsa-miR-504-5p hsa-miR-519a-3p hsa-miR-519b-3p
hsa-miR-519c-3p hsa-miR-519d-3p hsa-miR-526b-3p hsa-miR-526b-5p hsa-miR-539-5p hsa-miR-542-3p hsa-miR-548a-5p hsa-miR-548ab hsa-miR-548ad-5p hsa-miR-548ae-5p hsa-miR-548ag hsa-miR-548ah-5p hsa-miR-548ai hsa-miR-548ak hsa-miR-548am-5p hsa-miR-548ap-5p hsa-miR-548aq-5p hsa-miR-548ar-5p hsa-miR-548as-5p hsa-miR-548au-5p hsa-miR-548ay-5p hsa-miR-548b-5p hsa-miR-548ba hsa-miR-548bb-5p hsa-miR-548c-5p
hsa-miR-548d-5p hsa-miR-548g-3p hsa-miR-548h-5p hsa-miR-548i hsa-miR-548j-5p hsa-miR-548m hsa-miR-548n hsa-miR-548o-5p hsa-miR-548w hsa-miR-548y hsa-miR-5589-3p hsa-miR-559 hsa-miR-5683 hsa-miR-5697 hsa-miR-570-5p hsa-miR-575 hsa-miR-582-3p hsa-miR-582-5p hsa-miR-6077 hsa-miR-608 hsa-miR-6131 hsa-miR-630 hsa-miR-640 hsa-miR-6513-3p hsa-miR-6516-3p
hsa-miR-661 hsa-miR-6715a-3p hsa-miR-6715b-3p hsa-miR-6717-5p hsa-miR-6726-3p hsa-miR-6732-3p hsa-miR-6737-5p hsa-miR-6739-5p hsa-miR-6741-3p hsa-miR-6746-5p hsa-miR-6747-5p hsa-miR-6764-5p hsa-miR-6771-5p hsa-miR-6778-3p hsa-miR-6780a-3p hsa-miR-6785-5p hsa-miR-6790-3p hsa-miR-6797-5p hsa-miR-6807-5p hsa-miR-6812-5p hsa-miR-6819-5p hsa-miR-6821-3p hsa-miR-6832-5p hsa-miR-6840-3p hsa-miR-6843-3p
hsa-miR-6848-3p hsa-miR-6855-5p hsa-miR-6858-3p hsa-miR-6864-3p hsa-miR-6872-3p hsa-miR-6875-3p hsa-miR-6875-5p hsa-miR-6876-5p hsa-miR-6883-5p hsa-miR-6890-3p hsa-miR-6890-5p hsa-miR-7-5p hsa-miR-7151-3p hsa-miR-7153-3p hsa-miR-8053 hsa-miR-8055 hsa-miR-8064 hsa-miR-8065 hsa-miR-8066 hsa-miR-8079 hsa-miR-8485 hsa-miR-877-3p hsa-miR-93-5p hsa-miR-942-5p hsa-miR-95-5p
hsa-miR-98-5p
